Organism: Homo sapiens
Source: Enrichr library ARCHS4 TFs Coexp
Set type: genes whose expression correlates most with the named gene across public RNA-seq samples
Resource: http://amp.pharm.mssm.edu/archs4

Genes (299):
ABCA7, ABHD17A, ABTB1, AC018755.18, ADAM8, ADCY7, ADGRE3, ADGRE5, ADGRG3, AKNA, ALOX5, ANAPC2, ANKRD13D, ANXA11, AOAH, AP5B1, APBB1IP, AQP9, ARAP1, ARHGAP25, ARHGAP27, ARHGAP30, ARHGAP4, ARHGAP45, ARHGAP9,
ARHGEF1, ARHGEF18, ARRB2, ARRDC2, ARSA, ATG16L2, ATP2A3, ATXN7L3, BCL3, BCL6, BTN3A1, C11orf21, C19orf38, C5AR1, CCDC88B, CD300LB, CD37, CD53, CDKL1, CEACAM3, CEBPB, CFP, CHST15, CIMAP1B, CLASRP,
CLEC7A, CORO1A, CORO7, COTL1, CRTC2, CSF2RB, CSK, CSNK1G2, CTDSP1, CTSS, CXCR1, CXCR2, CYBA, CYBB, CYBC1, CYTH1, CYTH4, DBNL, DCAF15, DCUN1D3, DEF6, DENND1C, DENND4B, DNM2, DOCK2,
DOCK8, DOK3, DPEP2, EFHD2, EHBP1L1, ELL, EML3, EVI2B, FAM53B, FAM78A, FBRS, FCGR3A, FCGR3B, FERMT3, FFAR2, FGD2, FGD3, FGR, FLOT2, FMNL1, FPR1, FPR2, FRAT1, GAK, GBP1P1,
GBP2, GIMAP8, GLT1D1, GMIP, GNAI2, GPR35, GPSM3, GRB2, GRK2, GRK6, GSDMD, HCK, HCLS1, HDAC10, HK3, HLA-A, HLA-B, HLA-C, HLA-E, ICAM3, IL10RA, IL17RA, IL4R, IL6R, IL6STP1,
IMPDH1, IRF1, IRF9, ITGAM, ITGAX, ITGB2, JAML, KHNYN, KLF13, LAPTM5, LCP1, LFNG, LGALS9, LILRA1, LILRA5, LILRA6, LILRB2, LILRB3, LIMD2, LITAF, LRCH4, LRP10, LRRC25, LRRC37A, LSP1,
LST1, LYN, MAN2B1, MAP3K11, MAP3K3, MCL1, MEFV, MGAT1, MICAL1, MMP25, MNDA, MOB3A, MPEG1, MTHFD2P1, MVP, MYD88, MYO1F, MYO1G, MYO9B, NADK, NBEAL2, NCF1, NCF1B, NCF1C, NCF2,
NCF4, NCKAP1L, NFAM1, NLRC4, NLRC5, NLRP1, NOD2, OGFR, OSCAR, P2RY13, PARP10, PARP12, PARVG, PBX2, PBXIP1, PCNX2, PGGHG, PIK3CD, PIK3R5, PILRA, PITPNM1, PLCB2, PLEKHO1, PLEKHO2, PPM1M,
PPP1R12C, PPP1R18, PPP1R9B, PPP6R1, PREX1, PRKCD, PRKD2, PSD4, PSTPIP1, PTAFR, PTK2B, PTPN6, R3HDM4, RAB43, RAB5C, RAPGEF1, RARA, RASAL3, RASGRP2, RASGRP4, RASSF2, RASSF5, RELT, RGS14, RHOG,
RIN3, RIPOR2, RNASET2, RNF166, RNPEPL1, RP11-564A8.8, RPS6KA1, S1PR4, SAP25, SASH3, SBNO2, SECTM1, SH3BP1, SH3BP2, SH3BP5L, SHKBP1, SIGLEC14, SIGLEC5, SIGLEC9, SIPA1, SIRPB2, SLC11A1, SLC12A9, SLC25A48, SLC46A2,
SMAP2, SPI1, STAT6, STK40, STXBP2, SULT1A1, SUN2, SYK, TAP1, TAP2, TBC1D10C, TCIRG1, TEPSIN, TFEB, TGFB1, THEMIS2, TLR2, TLR4, TLR8, TMC6, TMC8, TMEM259, TNFRSF10C, TNFRSF14, TNFRSF1B,
TRAPPC14, TREM1, TRIM25, TRIM38, TSC22D4, TXNIP, TYK2, TYMP, TYROBP, UBALD2, UNC13D, UNC93B1, USF2, VASP, VAV1, VSIR, WAS, WDR81, WIPF1, XPO6, YPEL3, ZBTB7B, ZDHHC18, ZNF276

Gene list: USF1 human tf ARCHS4 coexpression
